TG(14:0/18:2(9Z,12Z)/18:3(6Z,9Z,12Z))
Homo sapiens, Harmonizome dataset HMDB Metabolites of Enzymes

Link: http://www.hmdb.ca/metabolites/HMDB42527
Set type: metabolite
Association: protein-metabolite associations by manual literature curation
Measurement: association by literature curation

Genes (34):
- CES1 (carboxylesterase 1)
- CPT1B (carnitine palmitoyltransferase 1B)
- APOA4 (apolipoprotein A4)
- LIPE (lipase E, hormone sensitive type)
- APOC3 (apolipoprotein C3)
- PNLIPRP2 (pancreatic lipase related protein 2 (gene/pseudogene))
- MOGAT3 (monoacylglycerol O-acyltransferase 3)
- CETP (cholesteryl ester transfer protein)
- LIPF (lipase F, gastric type)
- CPT2 (carnitine palmitoyltransferase 2)
- MOGAT1 (monoacylglycerol O-acyltransferase 1)
- LIPG (lipase G, endothelial type)
- PNLIPRP1 (pancreatic lipase related protein 1)
- CPT1A (carnitine palmitoyltransferase 1A)
- P4HB (prolyl 4-hydroxylase subunit beta)
- PLB1 (phospholipase B1)
- MGLL (monoglyceride lipase)
- PNLIP (pancreatic lipase)
- DGAT1 (diacylglycerol O-acyltransferase 1)
- LPL (lipoprotein lipase)
- MOGAT2 (monoacylglycerol O-acyltransferase 2)
- APOB (apolipoprotein B)
- SLC27A1 (solute carrier family 27 member 1)
- APOE (apolipoprotein E)
- APOA1 (apolipoprotein A1)
- APOA5 (apolipoprotein A5)
- PNPLA3 (patatin like domain 3, 1-acylglycerol-3-phosphate O-acyltransferase)
- MTTP (microsomal triglyceride transfer protein)
- CD36 (CD36 molecule (CD36 blood group))
- DGAT2 (diacylglycerol O-acyltransferase 2)
- CEL (carboxyl ester lipase)
- LIPA (lipase A, lysosomal acid type)
- LIPC (lipase C, hepatic type)
- PNPLA4 (patatin like domain 4, phospholipase and triacylglycerol lipase)
